6-phosphogluconolactonase activity
Xenopus laevis, Gene Ontology annotations

Catalysis of the reaction: 6-O-phosphono-D-glucono-1,5-lactone + H2O = 6-phospho-D-gluconate + H+.

Identifier: GO:0017057
Parent terms: is a carboxylic ester hydrolase activity
Aspect: molecular function
Evidence codes: IEA electronic annotation

Genes annotated directly: enables, IEA (4):
- h6pd.L (hexose-6-phosphate dehydrogenase (glucose 1-dehydrogenase) L homeolog)
- h6pd.S (hexose-6-phosphate dehydrogenase (glucose 1-dehydrogenase) S homeolog)
- pgls.L (6-phosphogluconolactonase L homeolog)
- pgls.S (6-phosphogluconolactonase S homeolog)
